# CSNK2A2 (casein kinase 2 alpha 2)

Organism: Homo sapiens
Source: KEA3, prePPI library
Content: binding partners predicted by PrePPI

Interacting proteins (976):
AAK1, AATF, ABCA1, ABCC3, ABI1, ABL1, ABL2, ACACA, ACACB, ACAP2, ACBD6, ACIN1, ACTR8, ACVR1, ACVR2A, ACVR2B, ADH1A, AGAP1, AGAP5, AGGF1, AHCY, AIM2, AKT1, AKT2, AKT3,
ALK, ANAPC10, ANAPC2, ANAPC4, ANKRD13C, ANKRD27, ANKRD37, ANKRD49, ANKZF1, ANLN, APBB2, APC, APC2, APP, AQP4, ARAF, ARFGAP2, ARHGAP39, ARK2N, ARL6IP4, ARPC2, ARRB2, ASB7, ASCC1, ASF1A,
ASF1B, ASL, ATAD2, ATAD2B, ATF1, ATF2, ATM, ATP6V1B2, AURKA, AURKB, AURKC, AUTS2, AXIN1, AXIN2, BAP1, BARD1, BARX1, BCAS2, BCCIP, BCL7B, BCLAF1, BCR, BHLHE41, BID, BIN3,
BIRC5, BMPR1A, BMPR1B, BMPR2, BMS1, BOP1, BRAF, BRCA1, BRCA2, BRD2, BRD7, BRF1, BRF2, BRSK2, BRWD1, BTF3, BTK, BTRC, BUB1, BUB1B, BUB3, CABLES1, CABLES2, CABP1, CAD,
CALML3, CAMK1, CAMK1D, CAMK1G, CAMK2A, CAMK2D, CAMK2G, CAMKK1, CAMKK2, CAMKV, CAMSAP2, CAMTA2, CAP2, CAPRIN1, CASK, CASQ2, CAV1, CBX2, CBX4, CCDC59, CCHCR1, CCNA1, CCNA2, CCNB1, CCNB2,
CCND1, CCND2, CCND3, CCNE1, CCNE2, CCNF, CCNG1, CCNG2, CCNI, CCNI2, CCNJ, CCNK, CCNL1, CCNL2, CCNQ, CCNT1, CCNT2, CCNY, CCNYL1, CCT8, CD28, CDC14A, CDC14B, CDC25A, CDC34,
CDC37, CDC42BPA, CDC5L, CDC6, CDC7, CDK1, CDK10, CDK11A, CDK11B, CDK12, CDK13, CDK14, CDK15, CDK16, CDK17, CDK18, CDK19, CDK2, CDK20, CDK3, CDK4, CDK5, CDK5R1, CDK5R2, CDK6,
CDK7, CDK8, CDK9, CDKL1, CDKL2, CDKL3, CDKL4, CDKL5, CDKN2A, CDKN2B, CDKN2C, CDKN2D, CDKN3, CDT1, CENPC, CEP170, CEPT1, CFAP97, CHAF1B, CHD1, CHD2, CHD4, CHD8, CHEK1, CHEK2,
CHMP1A, CHUK, CILK1, CIT, CKS1B, CKS2, CLK1, CLK2, CLK3, CLK4, CLTB, CLTC, CNPPD1, COIL, COL5A1, COPB1, COPB2, COPS2, COQ8A, COQ8B, CPSF6, CPSF7, CREBBP, CREM, CRYZ,
CSK, CSN3, CSNK1A1, CSNK1A1L, CSNK1D, CSNK1E, CSNK1G1, CSNK1G2, CSNK1G3, CSNK2A1, CSNK2A2, CSNK2A3, CSNK2B, CTCF, CTDP1, CTDSP1, CTDSP2, CTNNB1, CTR9, CUL1, CUL2, CUL3, CUL4A, CUL5, DAPK2,
DAPK3, DAXX, DAZAP1, DCAF13, DCAF7, DCLK1, DCLK3, DCPS, DDB1, DDR2, DDX18, DDX27, DDX54, DEDD, DEK, DELEC1, DGKZ, DHX16, DHX37, DIRAS3, DLG1, DNAJA2, DPP9, DSC2, DTL,
DVL1, DVL1P1, DVL2, DVL3, DYRK1A, DYRK1B, DYRK2, DYRK3, DYRK4, EDC3, EEF1B2, EEF1D, EFCAB14, EGFR, EHMT1, EIF2A, EIF2AK1, EIF2AK3, EIF2AK4, EIF2B2, EIF2B5, EIF2S1, EIF2S2, EIF3A, EIF3B,
EIF3F, EIF3H, EIF3J, EIF4EBP1, EIF4G2, EIF5B, ELAVL1, ELOF1, ELP2, EMSY, EP300, EPB41L2, EPB41L3, EPHA2, EPHA4, EPHB4, ERBB3, ERCC3, ERH, ERN1, ERN2, ETF1, FBRS, FBRSL1, FBXO31,
FBXW11, FBXW4, FER, FGF1, FGF2, FGFR2, FGFR3, FKBP3, FN1, FNTA, FOS, FOXM1, FYN, FZD5, FZD6, FZR1, GAK, GAPDH, GCFC2, GLI3, GNB1, GPANK1, GPATCH2, GPATCH2L, GPC4,
GRB10, GRB2, GRK1, GRK3, GRK5, GSC, GSK3A, GSK3B, GSPT1, GSPT2, GTF2A1, GTF2A1L, GTF2A2, GTF2B, GTF2H1, GTPBP4, H1-2, H2AX, H3-3A, HADHA, HADHB, HAGHL, HBP1, HCFC1, HDAC1,
HDAC2, HDAC3, HDAC6, HDGFL2, HEXIM1, HHEX, HINFP, HIPK1, HIPK2, HIPK3, HIRA, HIRIP3, HMGA1, HMGA2, HMGXB4, HNRNPC, HOXA7, HPS5, HRAS, HSP90AA1, HSP90AB1, HSP90B1, HSPA4, HSPA5, HSPA8,
HSPH1, HUWE1, IBTK, IFI16, IFT88, IL16, ILK, INSR, INVS, IRAK1, IRAK4, IRS1, IRS2, JAK1, JAK2, JAK3, JUN, JUP, KALRN, KATNB1, KDM1A, KDM2B, KHDRBS1, KIF1B, KIF1C,
KLF1, KLHL12, KMT2A, KMT2E, KPNA1, KPNA5, KPNA6, KRAS, KRIT1, KSR1, LAMC3, LATS1, LATS2, LEF1, LGALS3, LIMK1, LIMK2, LMTK2, LRP5, LRP6, LRRK1, LUC7L, LUC7L2, LYN, MACF1,
MAD2L1, MAD2L2, MADD, MAF1, MAK, MAK16, MAP1LC3A, MAP2K1, MAP2K2, MAP2K3, MAP2K4, MAP2K5, MAP2K6, MAP2K7, MAP3K1, MAP3K10, MAP3K11, MAP3K12, MAP3K13, MAP3K14, MAP3K19, MAP3K2, MAP3K20, MAP3K21, MAP3K3,
MAP3K4, MAP3K5, MAP3K6, MAP3K7, MAP3K8, MAP4K1, MAP4K2, MAP4K3, MAP4K4, MAP4K5, MAPK1, MAPK11, MAPK12, MAPK13, MAPK14, MAPK3, MAPK4, MAPK6, MAPK7, MAPK8, MAPK8IP1, MAPK8IP3, MAPK9, MAPKAPK2, MAPKAPK3,
MAPKAPK5, MARK2, MARK3, MARK4, MAST1, MAST2, MAST3, MAST4, MASTL, MATK, MDM2, MED20, MED21, MED23, MED4, MED6, MELK, MEPCE, MET, MGMT, MINK1, MKNK1, MKNK2, MMS19, MORC2,
MRPL45, MS4A1, MSH6, MTOR, MYC, MYCBP2, MYCN, MYF5, MYLK2, MYLK3, NAA10, NANOG, NAP1L1, NAP1L4, NCF1, NCKIPSD, NDE1, NEK1, NEK10, NEK11, NEK2, NEK3, NEK4, NEK5, NEK6,
NEK7, NEK8, NEK9, NIFK, NKAP, NKAPD1, NKTR, NKX2-5, NLK, NMT2, NOLC1, NOP2, NOP56, NOTCH2, NR1D2, NRBP1, NRP1, NSUN2, NTRK1, NUAK1, NUAK2, NUCLEOLIN, NUDCD2, NXN, OSTF1,
OXSR1, P4HB, PA2G4, PABPC1, PABPC4, PAF1, PAK1, PAK2, PAK3, PAK4, PAK5, PASK, PBK, PCF11, PCGF3, PCGF5, PCNA, PDCD4, PDGFRA, PDIA3, PDP2, PDPK1, PES1, PFAS, PFDN5,
PHIP, PHKG1, PHKG2, PHRF1, PIAS4, PIK3R4, PIM1, PIM2, PIM3, PIN1, PIN4, PIP4K2A, PIP4K2B, PIP4K2C, PITPNM1, PKIA, PKMYT1, PKN1, PKN2, PLK1, PLK2, PLK3, PLK4, PLPP3, PLRG1,
PNCK, PNN, POLR2A, POLR3K, POMK, POP1, POTEF, POU5F1, PPM1A, PPM1G, PPP1CA, PPP1CB, PPP1CC, PPP1R12A, PPP1R13B, PPP1R1B, PPP1R2, PPP1R8, PPP2CA, PPP2R1A, PPP2R5C, PPP2R5D, PPP3R1, PRDM4, PRKAA1,
PRKAA2, PRKAB1, PRKAB2, PRKACA, PRKACB, PRKACG, PRKAG1, PRKAR1B, PRKAR2A, PRKAR2B, PRKCA, PRKCB, PRKCD, PRKCE, PRKCH, PRKCI, PRKCQ, PRKCZ, PRKD2, PRKD3, PRKDC, PRKG1, PRKG2, PRKX, PRKY,
PRMT1, PRMT5, PRNP, PRP4K, PRPF19, PRPF40A, PRR14L, PRRC2C, PSKH1, PSMB5, PSMD1, PSMD10, PSMD14, PTEN, PTK2, PTK6, PTPN1, PTPN11, PTPRC, PUS3, PWP1, PXK, PYGO1, PYGO2, RAB21,
RAB6A, RAB6B, RAB6C, RABEP1, RABL6, RAD23B, RAD9A, RAF1, RAP1A, RAP1B, RASSF1, RB1, RBBP4, RBM10, RBM17, RBM27, RBM28, RBM34, RCOR1, RELA, REPS1, REPS2, RFWD3, RGS19, RHOA,
RHOB, RING1, RIOK1, RIOK2, RIPK1, RIPK2, RNF111, RNF113A, RNF2, RNF4, RNPS1, ROCK1, ROCK2, ROR2, RPA1, RPA2, RPA3, RPGRIP1L, RPL10, RPL10L, RPL13, RPL15, RPL18A, RPL24, RPL27A,
RPL4, RPL5, RPL7, RPLP0, RPLP2, RPS10, RPS13, RPS15, RPS15A, RPS2, RPS4X, RPS6, RPS6KA1, RPS6KA2, RPS6KA3, RPS6KA4, RPS6KB1, RPS6KB2, RPS6KC1, RPS7, RPS8, RRAS, RRP1B, RSF1, RSKR,
RSPO3, RSRC1, RTF1, RUVBL2, RYBP, RYK, SAP18, SAP30BP, SART1, SAT1, SCO1, SCYL1, SCYL2, SCYL3, SDAD1, SDC2, SEC31A, SEH1L, SENP2, SET, SETD2, SF1, SF3A1, SF3B1, SF3B3,
SFN, SFPQ, SGK1, SGK3, SGSM3, SIK1, SIK2, SIK3, SIN3A, SIRT1, SIRT7, SKIC8, SLC18A2, SLF1, SLK, SMAD3, SMARCA4, SMC1A, SMC3, SMPD3, SMU1, SMURF1, SNCA, SNX6, SOX2,
SPIB, SPP1, SPTBN1, SQSTM1, SRC, SRPK1, SRPK2, SRPK3, SRRM1, SRSF2, SRSF5, SRSF8, SSRP1, STAT1, STAT5A, STAT5B, STIP1, STK11, STK16, STK17A, STK17B, STK24, STK25, STK26, STK3,
STK31, STK32B, STK33, STK35, STK36, STK38, STK38L, STK39, STK4, STK40, STRAP, STX1A, STYK1, SUMO1, SUMO2, SUPT4H1, SUPT5H, SUPT6H, SYNM, TAF1, TAF1D, TAF5, TAF5L, TAOK3, TARS1,
TBCK, TBL1X, TBL1XR1, TBP, TBPL1, TBPL2, TCF3, TCF7L2, TCOF1, TERF1, TERF2, TESK1, TESK2, TEX14, TGFBR1, TGM2, THRAP3, TLE3, TLK1, TLK2, TMEM126A, TNIK, TNK2, TOP1, TOP1MT,
TOP2A, TOP2B, TP53, TP53BP2, TP53RK, TRIB2, TRIB3, TRIM28, TRIM41, TSC2, TSPYL2, TSSK3, TSSK4, TTBK2, TTC3, TTK, TTLL12, TUBB, TUBG1, TYW3, UBC, UBE2A, UBE2B, UBE2C, UBE2G1,
UBE2L3, UBE2R2, UBLCP1, UHMK1, UHRF2, ULK1, ULK2, ULK3, URI1, USP10, USP39, USP7, UTP18, UTP4, VCP, VRK1, VSX1, VSX2, WAS, WASL, WDR1, WDR11, WDR12, WDR46, WDR48,
WDR5, WEE1, WEE2, WNK1, WWOX, XPC, XPO1, XRCC1, YAF2, YES1, YWHAB, YWHAE, YWHAG, YWHAQ, YWHAZ, ZBTB33, ZC3H18, ZFR, ZMYND8, ZNF106, ZNF219, ZNF592, ZNF622, ZNF670, ZNF687,
ZNHIT3
